# Joubert syndrome

Organism: Homo sapiens
Source: DISEASES (Jensen lab), knowledge channel; confidence from 1 to 5

A ciliopathy that is characterized by congenital malformation of the brainstem and agenesis or hypoplasia of the cerebellar vermis leading to an abnormal respiratory pattern, nystagmus, hypotonia, ataxia, and delay in achieving motor milestones.

Genes annotated directly: confidence 5, MedlinePlus (34):
CEP41 C2CD3 B9D2 TMEM138 KATNIP OFD1 TCTN1 CPLANE1 INPP5E POC1B CEP104 RPGRIP1L TTC21B TMEM237 TCTN2 NPHP1 CC2D2A MKS1 AHI1 IFT172 KIF7 TCTN3 CEP120 CSPP1 TMEM67
PDE6D CEP290 TMEM107 ZNF423 KIAA0586 TMEM216 ARL13B TMEM231 B9D1

Identifier: DOID:0050777
Synonyms: JBTS; Joubert syndrome and related disorders
Parent terms: is a ciliopathy; is a cerebellar disease
